Gene set: PMC3033602__F1
Species: Homo sapiens
Database: Harmonizome dataset PFOCR Pathway Figure Associations 2023
Description: Adapted from KEGG colorectal cancer pathway [, , ] (Pathway Figure Optical Character Recognition, )
Study: PMC3033602
Link: https://pfocr.wikipathways.org/figures/PMC3033602__F1.html
Set type: pathway

Genes (7):
- APC (APC regulator of Wnt signaling pathway)
- BAX (BCL2 associated X, apoptosis regulator)
- CASP9 (caspase 9)
- FOS (Fos proto-oncogene, AP-1 transcription factor subunit)
- NIN (ninein)
- SMAD2 (SMAD family member 2)
- SMAD4 (SMAD family member 4)
